negative regulation of phenotypic switching
Candida tropicalis MYA-3404, Gene Ontology annotations

Any process that stops, prevents or reduces the frequency, rate or extent of phenotypic switching.

Identifier: GO:1900240
Synonyms: down regulation of phenotypic switching; down-regulation of phenotypic switching; downregulation of phenotypic switching
Parent terms: is a negative regulation of cellular process; is a regulation of phenotypic switching
Regulates: negatively regulates phenotypic switching
Aspect: biological process
Evidence codes: IEA electronic annotation

Genes annotated directly (2):
- PDE2 (3',5'-cyclic-nucleotide phosphodiesterase): acts upstream of or within, IEA
- RHO1 (Rho family GTPase): acts upstream of or within, IEA
